microRNA set: Hedgehog signaling pathway
Species: Homo sapiens
Database: miEAA, miRPathDB KEGG mature

microRNAs (11):
hsa-miR-148a-3p hsa-miR-200a-5p hsa-miR-329-3p hsa-miR-200b-5p hsa-miR-200b-3p hsa-miR-6772-3p hsa-miR-152-3p hsa-miR-378a-3p hsa-miR-4643 hsa-miR-326 hsa-miR-6740-5p
